Gene list: SNU449
Species: Homo sapiens
Database: Harmonizome dataset CCLE Cell Line Gene CNV Profiles
Set type: cell line
Association: gene-cell line associations by copy number variation of gene across cell lines
Measurement: copy number variation by microarray

High copy number (214):
MAPK7, B9D1, EPN2-AS1, EPN2, RNF112, MFAP4, MIR1180, SLC47A1, FBXO25, AGAP6, GPSM1, DKFZP434A062, QSOX2, EPN2-IT1, LOC400794, GRAPL, LGI1, RBP4, PDE6C, FFAR4, PIPSL, HELLS, RBMS3, SPATA31A3, FAM74A3,
NOC3L, PLCE1-AS1, FRA10AC1, PLCE1, SLC35G1, TBC1D12, RGS5, DEFB109A, ZNF488, OR13A1, ALOX5, GPR158, MIR3156-1, CXCL12, TMEM72, LINC00965, MARCHF8, LOC649352, MIR4784, LOC150776, GDF2, GDF10, RBP3, ANKRD30BP3, LOC100130539,
CHM, DEPP1, RASSF4, ZNF22, ZNF22-AS1, MIR4295, HNRNPA3P1, ZNF32-AS2, ZNF32-AS1, ZNF485, ZNF32, ZNF32-AS3, SPAG9, ADAMTS14, RSU1P2, LINC00840, LINC00619, HDX, GSTA2, AGAP4, MZT2A, VTI1A, LINC00841, ZNF239, ZNF487,
DHX33, ZFAND4, FXYD4, CSGALNACT2, HNRNPF, RASGEF1A, NOMO3, RTL9, LINC00839, MIR5100, BMS1, ZNF37BP, MAPK8, TIMM23, TEX13B, RPL13AP5, AMMECR1, ARHGAP22, ZNF33B, TMEM273, FAM170B-AS1, FAM170B, WASHC2C, MIR4294, VSTM4,
LRRC18, MSMB, ASAH2B, NCOA4, TMEM72-AS1, A1CF, FAM66B, TUBA3D, WDFY4, C10orf53, OGDHL, MIR605, FCGR2C, C10orf71, DRGX, CSTF2T, FGF7P6, PGBD3, SLC18A3, CHAT, AQP7P1, SGMS1, RET, CLEC18C, LRRC37A4P,
ERCC6, HNRNPA1P33, PTGER4P2-CDK2AP2P2, FAM27B, NPY4R, FAM66A, MBL2, FRMPD2, ANKRD20A1, AGAP7P, LOC441666, PLEKHM1, FAM74A4, OR2T29, LINC00842, TDRP, DKK1, PRKG1-AS1, LOC642236, DEFA5, OR4F21, PGM5-AS1, TUSC3, ACTR3BP5, LOC100132352,
ZNF431, LINC02210, LINC00999, ARF2P, ZNF429, LINC00664, ZNF738, ZNF708, ZNF493, RPP38, RPP38-DT, LOC644172, LOC340357, MSR1, ADRA1A, MIR383, MIR3926-1, MIR3926-2, DPYSL2, FZD3, LONRF1, BNIP3L, SPPL2C, KCTD9, PNMA2,
PGM5, PPP2R2A, DLC1, DOCK5, PPIAP30, ACBD7, OLAH, MCM10, ESCO2, FHIT, PBK, PHYH, UCMA, SLC7A2, MAPT-IT1, MAPT-AS1, MIR4288, FBXO16, MINDY3, PRKG1, ZNF596, INTS9, EXTL3, CDCA2, GNRH1,
LOC729732, MIR4287, FAM171A1, EBF2, SCARA5, THSD7B, PNOC, NMT2, CTSLP2, NKX3-1, NUGGC, CHRNA2, ELP3, MIR1265

Low copy number (651):
TCEA3, CCDC117, JADE1, MCF2, EEA1, APOOP5, SRGAP1, MEI1, EOLA1-DT, IDS, EOLA1, TMEM185A, MAGEA8, MIR548W, GTPBP10, ADCYAP1R1, ARPP21, MTM1, MTMR1, MIR2114, EOLA2-DT, LCP2, PRP4K, IL13RA2, LUZP4,
MIR1264, MIR764, MIR1911, SNORA35, MIR1298, MIR448, MIR1912, HTATSF1, BRS3, MIR934, MAP7D3, ADGRG4, FHL1, PPP4R3B, MIR216B, MIR217, MIR216A, MAGEA11, EOLA2, MLLT3, MIR505, CXorf66, ETFDH, C4orf46, PPID,
OR13H1, ENOX2, IGSF1, RBMX, SNORD61, GPR101, TBC1D8B, PWWP3B, RADX, ETDB, SMIM10L2B, SMIM10L2A, ZNF449, INTS6L, HPRT1, PHF6, MIR450B, MIR503, MIR503HG, MIR424, MIR450A2, MIR450A1, MIR542, LINC00629, PLAC1,
GPR119, SLC25A14, RBMX2, TMEM144, DECR2, CD40LG, ARHGEF6, LINC00892, MMGT1, SLC9A6, CT45A6, PNPT1, CD99L2, PEAK1, MIR3688-2, MIR3688-1, FNIP2, RXFP1, GASK1B, RAP2C, STK26, ARHGAP36, NPY2R, TCEAL3, TCEAL4,
TCEAL1, RAB40A, SLC6A14, AGTR2, CT83, ZIC3, PLS3, ITGB1BP2, GJB1, NONO, YIPF6, ZMYM3, RNF128, RTL8C, RTL8A, ZNF75D, SMIM10, CT55, RTL8B, CCDC160, PABIR3, MOSPD1, PABIR2, RNU6-78P, RPL39,
SNORA69, SOWAHD, NKAP, UPF3B, RNF113A, RHOXF1, TMEM255A, ZBTB33, NKAPP1, SAGE1, N4BP2L1, ZAR1L, EFEMP1, SHISA2, STARD13-AS, NME4, LOC100134368, MICOS10P1, N4BP2L2-IT2, HSPH1, SRD5A1P1, FGF13, ASIC5, TDO2, GUCY1B1,
NAF1, PGAP6, CCNA1, SERTM1, MAB21L1, LRAT, RBM46, RFXAP, MIR18B, MIR19B2, MIR363, MIR106A, MIR20B, MIR92A2, USP26, TFDP3, EXOSC8, ALG5, MBNL3, HS6ST2-AS1, RFC3, ESX1, GPR12, MAP9, POLR1D,
TMEM31, MORF4L2, MORF4L2-AS1, MIR1277, SLC25A5-AS1, SLC25A5, ZCCHC12, LONRF3, RBMXL3, PGRMC1, IL13RA1, IGBP1, RAB41, PDZD11, SNX12, ARR3, GDPD2, SLC7A3, CXorf65, IL2RG, NALF2, EFNB1, AWAT1, FOXO4, DLG3,
TEX11, PJA1, KIF4A, MICU2, MTIF3, CT47A6, GLUD2, CT47A11, CT47A12, CT47A8, CT47A9, CT47A1, CT47A2, CT47A3, CT47A4, CT47A5, CT47A7, CT47B1, CT47A10, LAMP2, RASL11A, UBE2A, NDUFA1, STEEP1, ATP1B4,
MIR766, CUL4B, ZDHHC20, RPL21, SNORA27, SNORD102, SKA3, MRPL57, SAP18, GTF3A, MEDAG, VGLL1, RNF6, SMARCA1, LINC00423, APLN, TPTE2P6, MTMR6, CPAP, N4BP2L2, RNF17, PABPC3, NUP58, AMER2, RAPGEF2,
RAB11FIP3, FGF13-AS1, MIR504, MRPL28, GPC4, CCDC169, IL17D, USPL1, EEF1AKMT1, LOC340017, HMGB1, GSX1, MIR676, MED12, NLGN3, STARD8, P2RY4, TKTL2, TMA16, NKRF, SEPTIN6, AKAP14, MCTS1, C1GALT1C1, USP12,
CDC42EP4, BASP1P1, TEX26-AS1, LINC00398, KL, CDX2, URAD, CDK8, PDX1, HBA1, HBM, HBA2, HBQ1, C1QTNF9, SNRNP25, POLR3K, SLC46A3, POMP, IFNA7, IFNA10, C1QTNF9B, PCOTH, GABRA3, GRIA2, POSTN,
RXFP2, SOHLH2, SPART-AS1, CSNK1A1L, SPART, SUPT20H, XPO4, LINC00547, ANP32CP, FRMD7, SPATA13-AS1, H2BW2, TMSB15B, SLC25A53, FAM199X, LOC286437, ZCCHC18, PLP1, UFM1, GLRB, NHLRC3, MIR4305, LINC00366, KLHL13, AR,
AWAT2, LINC00548, LINC00332, DNAH8, MTUS2-AS1, ETV1, PAN3-AS1, PROSER1, STOML3, KBTBD7, KBTBD6, MIR320D1, MIR2276, PDGFC, RNU6-67P, LINC00327, MIR4499, LINC00297, LINC00424, EPHA7, LINC00426, LINC00544, UBL3, WASF3, GPC3,
CCDC169-SOHLH2, RNU6-76P, GJB6, MIPEP, GLRA4, RAB9B, MIR621, MRPS31, GJB2, NPY5R, NPY1R, WDR44, KIAA1210, DOCK11, OTUD6A, EDA2R, NRK, OR7E37P, NAA16, MTRF1, SUGT1P3, ATP12A, WBP4, TMEM156, PDS5B,
SMIM2-IT1, LUC7L, GK3, MIR578, MSMO1, FAM218A, SMAD9, ATP11C, TRIM61, GUCY1A1, KCTD4, NUFIP1, SLC25A43, SERPINA7, SACS, MPG, TSC22D1-AS1, LINC00330, KLHL2, TSG1, MIR5006, GTF2F2, COG6, CT45A5, VWA8-AS1,
ELF1, AKAP11, NRAD1, ATP5F1EP2, FAM216B, TPT1, SNORA31, HBZ, SLC25A30, COG3, ARHGDIG, PDIA2, SUGT1, HNRNPA1L2, FGF9, F9, TPT1-AS1, TRIM60, APELA, GJA3, FIRRE, HS6ST2, UTP14C, ALG11, MRPS31P5,
NEK3, KATNAL1, SERP2, TSC22D1, TEX13A, NEK5, CCDC70, DHRS12, PAN3, MIR4703, DLEU7-AS1, RNASEH2B-AS1, BRCA2, SLC25A15, GPALPP1, RHBDF1, FOXO1, TMEM192, TPTE2, TNFSF11, LACC1, NPRL3, THSD1, CNMD, MIR759,
PCDH8, CRYL1, DNAJC15, LINC00571, VPS36, CKAP2, SIAH3, ZMYM2, IFT88, HPF1, WDFY2, RNASEH2B, TACR1, LINC00457, CBR4, HTR2C, LINC00421, IFNA16, CBY2, LATS2, RGCC, SGCG, CCDC122, CTAGE10P, SUCLA2,
SPMIP2, MIR3613, KCNRG, NUDT15, MED4, MED4-AS1, TRIM13, SPRYD7, MIR16-1, MLNR, RGS11, SH3RF1, LINC00563, FAM124A, SERPINE3, MIR5693, RUBCNL, ZC3H13, CPB2, CPB2-AS1, ANXA10, ATP7B, DDX60, OLFM4, AADAT,
LRCH2, TLL1, ITM2B, ARL11, EBPL, VWA8, DLEU7, ERICH6B, MIR15A, PHF11, SETDB2, CDADC1, FLT3, FAM234A, AXIN1, DCLK1, CPE, B3GLCT, NALCN-AS1, GTF2H2, MIR4473, INTS6, HSP90AA6P, DDX60L, TRPC4,
TPTE2P5, COL15A1, GRM5, KPNA3, ST13P4, DLEU2, DLEU1, LOC647859, ANKRD20A9P, LOC100506122, LCP1, TMEM272, MFAP3L, MPHOSPH8, NEK1, FLT1, IFNA17, RNU6-52P, TEX26, RNU6-64P, MIR1297, RNU6-66P, LINC00598, OPHN1, CLCN3,
ESD, CYSLTR2, FRY, LHFPL6, FNDC3A, PSPC1, SPATA13, HMGB2, SAP30, SCRG1, LNX2, LINC00442, RCBTB1, AFF2, PARP4, ADAM29, MIR5007, RB1-DT, LINC00462, MYCBP2-AS1, ANKRD26P3, IFNA14, NBEA, MAMLD1, ACOD1,
PCDH17, IFNA5, HTR2A, FBXL3, BTF3P11, MIR4474, MIR4276, CEP44, GLRA3, DGAT2L6, FBXO8, LRCH1, OCRL, FREM2, CAB39L, HAND2, HAND2-AS1, MIR3665, CLN5, DIAPH3-AS2, KCTD12, HPGD, EDA, PDXDC1, MIR3169,
PCDH20, KLHL9, ASB5, SPATA4, SLAIN1, LINC00558, SCEL, GUCY1B2, LMO7DN, SLC7A1, LINC00446, TUBA3C, GALNT7, UCHL3, COMMD6, SPCS3, IFNA6, IFNA13, IFNA2, SMIM31, DIAPH3-AS1, MIR491, PRR20C, PRR20A, PRR20D,
PRR20E, PRR20B, IFNA22P, SPOCK3, DIS3, CA10, MYCBP2, DGKH, PCDH9-AS3, BORA, OR7E156P, ATXN8OS, MZT1, WDR17, LINC00347, LINC00381, CTAGE11P, GOLGA6L1, VEGFC, RCBTB2, KLF5, PIBF1, ENOX1, LINC00348, TDRD3,
LINC00550
